MIR2933
Arabidopsis thaliana, miEAA, miRBase Family precursor

microRNAs (2):
ath-MIR2933a ath-MIR2933b
